Disease: maturity-onset diabetes of the young
Species: Mus musculus
Database: Rat Genome Database disease ontology annotations
Description: A diabetes mellitus that has material basis in autosomal dominant inheritance of mutations in the MODY genes impacting beta-cell function, typically occurring before 25 years of age and caused by primary insulin secretion defects.
Identifier: DOID:0050524
Synonyms: Mason-type diabetes; maturity-onset diabetes mellitus in young; MODY
Parent terms: is a autosomal dominant disease; is a diabetes mellitus
Child terms with annotated genes: Fanconi renotubular syndrome 4 (2); maturity-onset diabetes of the young type 1 (106); maturity-onset diabetes of the young type 2 (3); renal cysts and diabetes syndrome (5); maturity-onset diabetes of the young type 3 (4); maturity-onset diabetes of the young type 4 (1); maturity-onset diabetes of the young type 6 (1); maturity-onset diabetes of the young type 8 (1); maturity-onset diabetes of the young type 7 (1); maturity-onset diabetes of the young type 9 (1); maturity-onset diabetes of the young type 10 (1); maturity-onset diabetes of the young type 11 (1); maturity-onset diabetes of the young type 13 (1); maturity-onset diabetes of the young type 14 (1); maturity-onset diabetes of the young type 12 (1)
Evidence codes: IAGP association of genotype and phenotype; ISO sequence orthology

Genes annotated directly (20):
- Abcc8 (ATP-binding cassette, sub-family C member 8): ISO from ClinVar PMID:10204114; ISO from ClinVar PMID:10338089
- Hnf1b (HNF1 homeobox B): ISO from ClinVar PMID:10868855; ISO from ClinVar PMID:11317673
- Nod2 (nucleotide-binding oligomerization domain containing 2): ISO from ClinVar PMID:11385576
- Hnf1a (HNF1 homeobox A): ISO from ClinVar PMID:10027593; ISO from ClinVar PMID:10027594; ISO PMID:23674172; 4 more
- Pdx1 (pancreatic and duodenal homeobox 1): IAGP from MouseDO; ISO from ClinVar PMID:10545530
- Cel (carboxyl ester lipase): ISO from ClinVar PMID:25741868
- Rfx6 (regulatory factor X, 6): ISO from ClinVar PMID:25741868
- Tgm2 (transglutaminase 2, C polypeptide): IAGP from MouseDO
- Gck (glucokinase): ISO from ClinVar PMID:10426385; ISO from ClinVar PMID:8446612; ISO from ClinVar PMID:9867845
- Kcnj11 (potassium inwardly rectifying channel, subfamily J, member 11): ISO from ClinVar PMID:10559219
- Hnf4a (hepatic nuclear factor 4, alpha): ISO from ClinVar PMID:10051618; ISO from ClinVar PMID:10227563
- Blk (Blk proto-oncogene, Src family tyrosine kinase): ISO from ClinVar
- Mlkl (mixed lineage kinase domain-like): ISO from ClinVar PMID:25741868
- Kif11 (kinesin family member 11): ISO from ClinVar PMID:25741868
- Pax4 (paired box 4): ISO from ClinVar PMID:18414213
- Ins1 (insulin I): ISO from ClinVar PMID:11921414
- Ptf1a (pancreas specific transcription factor, 1a): ISO from ClinVar PMID:25741868
- Acan (aggrecan): ISO from ClinVar PMID:16080123
- Mafa (MAF bZIP transcription factor A): IAGP from MouseDO
- Ins2 (insulin II): IAGP from MouseDO; ISO from ClinVar PMID:11921414

Further genes annotated to more specific terms (99):
- Cep290 (centrosomal protein 290)
- Gata4 (GATA binding protein 4)
- Gpd2 (glycerol phosphate dehydrogenase 2, mitochondrial)
- Park7 (Parkinson disease (autosomal recessive, early onset) 7)
- mt-Tl1 (tRNA leucine 1, mitochondrial)
- Col11a1 (collagen, type XI, alpha 1)
- Acads (acyl-Coenzyme A dehydrogenase, short chain)
- Apoe (apolipoprotein E)
- Scn4a (sodium channel, voltage-gated, type IV, alpha)
- Fancg (Fanconi anemia, complementation group G)
- Ucp2 (uncoupling protein 2 (mitochondrial, proton carrier))
- Slc30a8 (solute carrier family 30 (zinc transporter), member 8)
- Rbpjl (recombination signal binding protein for immunoglobulin kappa J region-like)
- Chek2 (checkpoint kinase 2)
- Mefv (Mediterranean fever)
- Enpp1 (ectonucleotide pyrophosphatase/phosphodiesterase 1)
- Ryr1 (ryanodine receptor 1, skeletal muscle)
- Apoa1 (apolipoprotein A-I)
- Pcsk9 (proprotein convertase subtilisin/kexin type 9)
- Vps13b (vacuolar protein sorting 13B)
- Bbs1 (Bardet-Biedl syndrome 1)
- Insr (insulin receptor)
- Irs2 (insulin receptor substrate 2)
- Rbpj (recombination signal binding protein for immunoglobulin kappa J region)
- Cul4b (cullin 4B)
- Mapk8ip1 (mitogen-activated protein kinase 8 interacting protein 1)
- Men1 (multiple endocrine neoplasia 1)
- Nlrp3 (NLR family, pyrin domain containing 3)
- Lipc (lipase C, hepatic type)
- Stk11 (serine/threonine kinase 11)
- Cubn (cubilin)
- Btd (biotinidase)
- Lpl (lipoprotein lipase)
- H1f4 (H1.4 linker histone, cluster member)
- Atm (ataxia telangiectasia mutated)
- Mks1 (MKS transition zone complex subunit 1)
- Fkrp (fukutin related protein)
- Nf1 (neurofibromin 1)
- Slc2a2 (solute carrier family 2 (facilitated glucose transporter), member 2)
- Prkag2 (protein kinase, AMP-activated, gamma 2 non-catalytic subunit)
- Akt2 (Akt serine/threonine kinase 2)
- Gpihbp1 (GPI-anchored HDL-binding protein 1)
- Abca1 (ATP-binding cassette, sub-family A member 1)
- Slc5a2 (solute carrier family 5 (sodium/glucose cotransporter), member 2)
- Scnn1b (sodium channel, nonvoltage-gated 1 beta)
- Gjb2 (gap junction protein, beta 2)
- Lonp1 (lon peptidase 1, mitochondrial)
- Glp1r (glucagon-like peptide 1 receptor)
- Ift57 (intraflagellar transport 57)
- Ift74 (intraflagellar transport 74)
- Ift172 (intraflagellar transport 172)
- Cav1 (caveolin 1, caveolae protein)
- Clcn1 (chloride channel, voltage-sensitive 1)
- Appl1 (adaptor protein, phosphotyrosine interaction, PH domain and leucine zipper containing 1)
- Mpo (myeloperoxidase)
- Cd36 (CD36 molecule)
- Ext2 (exostosin glycosyltransferase 2)
- Mc4r (melanocortin 4 receptor)
- Tcf7l2 (transcription factor 7 like 2, T cell specific, HMG box)
- Ppp1r3a (protein phosphatase 1, regulatory subunit 3A)
- Ahi1 (Abelson helper integration site 1)
- Ksr2 (kinase suppressor of ras 2)
- Klf11 (Kruppel-like transcription factor 11)
- Dsp (desmoplakin)
- Sim1 (single-minded family bHLH transcription factor 1)
- Man2b1 (mannosidase 2, alpha B1)
- Wfs1 (wolframin ER transmembrane glycoprotein)
- Scaf1 (SR-related CTD-associated factor 1)
- Apc (APC, WNT signaling pathway regulator)
- Prmt7 (protein arginine N-methyltransferase 7)
- Psmg2 (proteasome (prosome, macropain) assembly chaperone 2)
- Pomc (pro-opiomelanocortin-alpha)
- Lrsam1 (leucine rich repeat and sterile alpha motif containing 1)
- Sdccag8 (serologically defined colon cancer antigen 8)
- Ccdc78 (coiled-coil domain containing 78)
- Glis3 (GLIS family zinc finger 3)
- Alms1 (ALMS1, centrosome and basal body associated)
- Abcg8 (ATP binding cassette subfamily G member 8)
- Tnfrsf13b (tumor necrosis factor receptor superfamily, member 13b)
- Ung (uracil DNA glycosylase)
- Tgfbr2 (transforming growth factor, beta receptor II)
- Ctnna1 (catenin alpha 1)
- Agrn (agrin)
- Pax2 (paired box 2)
- Neurod1 (neurogenic differentiation 1)
- Dkc1 (dyskeratosis congenita 1, dyskerin)
- Lmf1 (lipase maturation factor 1)
- Irs1 (insulin receptor substrate 1)
- Pparg (peroxisome proliferator activated receptor gamma)
- Pms2 (PMS1 homolog2, mismatch repair system component)
- Ash1l (ASH1 like histone lysine methyltransferase)
- Brca2 (breast cancer 2, early onset)
- mt-Co1 (cytochrome c oxidase I, mitochondrial)
- Col4a1 (collagen, type IV, alpha 1)
- Apob (apolipoprotein B)
- Chmp2b (charged multivesicular body protein 2B)
- Col5a1 (collagen, type V, alpha 1)
- Gnas (GNAS complex locus)
- Plcg2 (phospholipase C, gamma 2)
